Mitochondrial Beta-Oxidation of Short Chain Saturated Fatty Acids
Homo sapiens, PathWhiz, Enrichment Map gene sets

Identifier: PW000171

Genes (8):
ACAA2, ACADL, ACADS, ACAT1, ACSS3, ECHS1, HADH, HSD17B10
